Organism: Homo sapiens
Source: KEA3, Cheng.PPI library
Content: binding partners compiled by Cheng and colleagues

Interacting proteins (6):
- ABL1 (ABL proto-oncogene 1, non-receptor tyrosine kinase)
- FYN (FYN proto-oncogene, Src family tyrosine kinase)
- GRB2 (growth factor receptor bound protein 2)
- MECP2 (methyl-CpG binding protein 2)
- MGMT (O-6-methylguanine-DNA methyltransferase)
- SKIC2 (SKI2 subunit of superkiller complex)

Kinase: CDKL5 (cyclin dependent kinase like 5)
